# endoplasmic reticulum calcium ion homeostasis

Organism: Nakaseomyces glabratus CBS 138
Source: Gene Ontology annotations
Aspect: biological process
Evidence codes: IEA electronic annotation

Any process involved in the maintenance of an internal steady state of calcium ions within the endoplasmic reticulum of a cell or between the endoplasmic reticulum and its surroundings.

Genes annotated directly (1):
- CAGL0M10615g: acts upstream of or within, IEA

Identifier: GO:0032469
Synonyms: calcium ion homeostasis in endoplasmic reticulum; calcium ion homeostasis in ER; endoplasmic reticulum calcium ion concentration regulation; ER calcium ion concentration regulation; ER calcium ion homeostasis; regulation of calcium ion concentration in endoplasmic reticulum
Parent terms: is a intracellular calcium ion homeostasis
